Organism: Xenopus tropicalis
Source: Alliance of Genome Resources disease annotations
Evidence codes: IEA electronic annotation

Associated genes (1):
- camkmt (calmodulin-lysine N-methyltransferase): implicated via orthology, IEA based on Camkmt (Mmu)

Disease: hypotonia-cystinuria syndrome
A syndrome that has material basis in homozygous deletion on chromosome 2p21 that disrupts the SLC3A1 and PREPL genes. The deletion ranges in size from 23.8 to 75.5 kb. Itis characterized_by neonatal and infantile hypotonia and failure to thrive, cystinuria type 1 and nephrolithiasis, growth retardation due to growth hormone deficiency, and minor facial dysmorphism.
Identifier: DOID:0060858
Synonyms: cystinuria with mitochondrial disease
Parent terms: is a chromosomal deletion syndrome; is a intellectual disability; is a mitochondrial metabolism disease; is a Muscle Hypotonia; is a Craniofacial Abnormalities; is a cystinuria
